# Lactosylceramide (d18:1/12:0) (HMDB04866)

Organism: Homo sapiens
Source: Enrichr library HMDB Metabolites
Set type: enzymes and proteins linked to a metabolite
Resource: http://www.hmdb.ca/downloads

Genes (14):
- A4GALT (alpha 1,4-galactosyltransferase (P1PK blood group))
- B3GNT5 (UDP-GlcNAc:betaGal beta-1,3-N-acetylglucosaminyltransferase 5)
- B4GALNT1 (beta-1,4-N-acetyl-galactosaminyltransferase 1)
- B4GALT6 (beta-1,4-galactosyltransferase 6)
- GLA (galactosidase alpha)
- GLB1 (galactosidase beta 1)
- HEXA (hexosaminidase subunit alpha)
- HEXB (hexosaminidase subunit beta)
- LCT (lactase)
- NEU1 (neuraminidase 1)
- NEU2 (neuraminidase 2)
- NEU3 (neuraminidase 3)
- NEU4 (neuraminidase 4)
- ST3GAL5 (ST3 beta-galactoside alpha-2,3-sialyltransferase 5)
